GO term: protein insertion into mitochondrial inner membrane
Species: Homo sapiens
Database: Gene Ontology annotations
Description: The processes mediating the insertion of proteins into the mitochondrial inner membrane. Mitochondrial inner membrane proteins can get inserted from the cytosol, by crossing the outer membrane and being guided by an inner membrane translocase complex into their final destination in the inner membrane. Some proteins present in the intermembrane space can get inserted into the inner mitochondrial membrane. Finally, some proteins are inserted into the inner membrane from the matrix side of the membrane.
Identifier: GO:0045039
Synonyms: mitochondrial inner membrane protein import; protein import into mitochondrial inner membrane; protein transport into mitochondrial inner membrane
Parent terms: is a inner mitochondrial membrane organization; is a mitochondrial protein import pathway
Aspect: biological process
Evidence codes: IBA biological aspect of ancestor; IDA direct assay; IEA electronic annotation; IMP mutant phenotype; ISS sequence or structural similarity; NAS non-traceable author statement; TAS traceable author statement

Genes annotated directly (12):
- AGK (acylglycerol kinase): involved in, IDA PMID:28712724; IDA PMID:28712726; IDA PMID:32901109
- NDUFA13 (NADH:ubiquinone oxidoreductase subunit A13): involved in, IDA (has input STAT3) PMID:23271731
- ROMO1 (reactive oxygen species modulator 1): involved in, IMP PMID:30598479; IBA
- TIMM10 (translocase of inner mitochondrial membrane 10): involved in, TAS PMID:10552927; NAS PMID:14726512; IDA PMID:16387659; IDA PMID:32901109; 3 more
- TIMM10B (translocase of inner mitochondrial membrane 10B): involved in, NAS PMID:14726512; IDA PMID:32901109; ISS
- TIMM13 (translocase of inner mitochondrial membrane 13): involved in, TAS PMID:10552927; IMP PMID:11875042; NAS PMID:11956200; TAS PMID:16387659; 2 more
- TIMM22 (translocase of inner mitochondrial membrane 22): involved in, TAS PMID:14726512; IMP PMID:27554484; IDA PMID:28712724; IDA PMID:28712726; 3 more
- TIMM29 (translocase of inner mitochondrial membrane 29): involved in, IMP PMID:27554484; IDA PMID:28712724; IDA PMID:28712726; IDA PMID:32901109; 1 more
- TIMM8A (translocase of inner mitochondrial membrane 8A): involved in, IMP PMID:11875042; NAS PMID:11956200; TAS PMID:16387659
- TIMM8B (translocase of inner mitochondrial membrane 8 homolog B): involved in, TAS PMID:10552927; NAS PMID:11956200; TAS PMID:16387659; ISS
- TIMM9 (translocase of inner mitochondrial membrane 9): involved in, TAS PMID:10552927; NAS PMID:14726512; IDA PMID:16387659; IDA PMID:32901109; 2 more
- TOMM70 (translocase of outer mitochondrial membrane 70): involved in, ISS; IBA

Complexes and other annotated entities (5):
- TIM8B-TIM13 mitochondrial intermembrane space protein transporter complex: involved in, NAS PMID:11956200
- TIM9-TIM10 mitochondrial intermembrane space protein transporter complex: involved in, IDA PMID:16387659
- TIM22 mitochondrial inner membrane twin-pore carrier translocase complex: involved in, IDA PMID:32901109
- TIM8A-TIM13 mitochondrial intermembrane space protein transporter complex: involved in, NAS PMID:11956200
- TIM9-TIM10-TIM10B mitochondrial intermembrane space protein transporter complex: involved in, NAS PMID:14726512
